# regulation of neuromuscular synaptic transmission (GO:1900073)

Organism: Drosophila melanogaster
Source: FlyEnrichr library GO Biological Process GeneRIF Predicted zscore
Set type: genes predicted for the term from their co-expression with genes already linked to it

Genes (67):
- Ace (Acetylcholine esterase)
- Actbeta (Activin-beta)
- AGO1 (Argonaute-1)
- anchor (anchor)
- aPKC (atypical protein kinase C)
- bchs (blue cheese)
- beta-Spec (beta Spectrin)
- bun (bunched)
- CadN (Cadherin-N)
- CaMKII (Calcium/calmodulin-dependent protein kinase II)
- CG3632 (uncharacterized protein)
- chico (chico)
- Cip4 (Cdc42-interacting protein 4)
- Dad (Daughters against dpp)
- dally (division abnormally delayed)
- Dhc64C (Dynein heavy chain 64C)
- DIP2 (DISCO Interacting Protein 2)
- dlg1 (discs large 1)
- Dys (Dystrophin)
- EcR (Ecdysone receptor)
- Eph (Eph receptor tyrosine kinase)
- Ephrin (ephrin)
- ewg (erect wing)
- Fak (Focal adhesion kinase)
- futsch (futsch)
- gzl (godzilla E3 ubiquitin protein ligase)
- Hcs (Holocarboxylase synthetase)
- htt (huntingtin)
- inaE (inactivation no afterpotential E)
- Itpr (Inositol 1,4,5,-trisphosphate receptor)
- kug (kugelei)
- Lar (Leukocyte-antigen-related-like)
- mle (maleless)
- Nep3 (Neprilysin 3)
- Nf1 (Neurofibromin 1)
- Nrg (Neuroglian)
- Nrx-IV (Neurexin IV)
- pan (pangolin)
- par-1 (par-1)
- Pcf11 (Pcf11 cleavage and polyadenylation factor subunit)
- Pkn (Protein kinase N)
- Plc21C (Phospholipase C at 21C)
- PlexA (Plexin A)
- PlexB (Plexin B)
- Ptp10D (Protein tyrosine phosphatase 10D)
- Ptp4E (Protein tyrosine phosphatase 4E)
- pyr (pyramus)
- repo (reversed polarity)
- rhea (rhea)
- RhoGAPp190 (Rho GTPase activating protein p190)
- rk (rickets)
- rl (rolled)
- rut (rutabaga)
- scrib (scribble)
- Sema1a (Semaphorin 1a)
- Shal (Shaker cognate l)
- Sik3 (Salt-inducible kinase 3)
- Sxl (Sex lethal)
- Ten-a (Tenascin accessory)
- ths (thisbe)
- Tnks (tankyrase)
- tud (tudor)
- unc-104 (uncoordinated-104)
- unc-13 (unc-13)
- Wdr62 (WD repeat domain 62)
- wit (wishful thinking)
- wnd (wallenda)
